Organism: Homo sapiens
Source: Alliance of Genome Resources disease annotations
Evidence codes: IAGP association of genotype and phenotype; IEA electronic annotation

Associated genes (7):
- TYR (tyrosinase): implicated, IAGP PMID:22294196; IAGP PMID:1642278 | implicated via orthology, IEA based on Tyr (Mmu), Tyr (Rno), tyr (Dre)
- OCA2 (OCA2 melanosomal transmembrane protein): implicated via orthology, IEA based on Oca2 (Mmu) | implicated, IAGP PMID:11179026
- HPS1 (HPS1 biogenesis of lysosomal organelles complex 3 subunit 1): implicated, IAGP PMID:16185271
- SLC45A2 (solute carrier family 45 member 2): implicated via orthology, IEA based on Slc45a2 (Mmu)
- DCT (dopachrome tautomerase): implicated via orthology, IEA based on dct (Dre), tyr-6 (Cel) | implicated, IAGP
- TYRP1 (tyrosinase related protein 1): implicated, IAGP PMID:8651291
- NSF (N-ethylmaleimide sensitive factor, vesicle fusing ATPase): implicated via orthology, IEA based on nsfb (Dre)

Further genes annotated to more specific terms (32):
- AP3B1 (adaptor related protein complex 3 subunit beta 1)
- AP3D1 (adaptor related protein complex 3 subunit delta 1)
- BLOC1S1 (biogenesis of lysosomal organelles complex 1 subunit 1)
- BLOC1S2 (biogenesis of lysosomal organelles complex 1 subunit 2)
- BLOC1S3 (biogenesis of lysosomal organelles complex 1 subunit 3)
- BLOC1S4 (biogenesis of lysosomal organelles complex 1 subunit 4)
- BLOC1S5 (biogenesis of lysosomal organelles complex 1 subunit 5)
- BLOC1S6 (biogenesis of lysosomal organelles complex 1 subunit 6)
- CCL5 (C-C motif chemokine ligand 5)
- CCZ1 (CCZ1 vacuolar protein trafficking and biogenesis associated)
- CCZ1B (CCZ1B vacuolar protein trafficking and biogenesis associated)
- CXCR4 (C-X-C motif chemokine receptor 4)
- DTNBP1 (dystrobrevin binding protein 1)
- HPS3 (HPS3 biogenesis of lysosomal organelles complex 2 subunit 1)
- HPS4 (HPS4 biogenesis of lysosomal organelles complex 3 subunit 2)
- HPS5 (HPS5 biogenesis of lysosomal organelles complex 2 subunit 2)
- HPS6 (HPS6 biogenesis of lysosomal organelles complex 2 subunit 3)
- KXD1 (KxDL motif containing 1)
- LRMDA (leucine rich melanocyte differentiation associated)
- LYST (lysosomal trafficking regulator)
- MC1R (melanocortin 1 receptor)
- MITF (melanocyte inducing transcription factor)
- NSMAF (neutral sphingomyelinase activation associated factor)
- RAB27A (RAB27A, member RAS oncogene family)
- RAB38 (RAB38, member RAS oncogene family)
- RABGGTA (Rab geranylgeranyltransferase subunit alpha)
- SLC24A5 (solute carrier family 24 member 5)
- SLC7A11 (solute carrier family 7 member 11)
- SNAPIN (SNAP associated protein)
- VPS33A (VPS33A core subunit of CORVET and HOPS complexes)
- WDFY3 (WD repeat and FYVE domain containing 3)
- WDFY4 (WDFY family member 4)

Disease: oculocutaneous albinism
A syndrome characterized by abnormal pigmentation of the skin, hair and eyes.
Identifier: DOID:0050632
Synonyms: tyrosinase-negative albinism; tyrosinase-positive albinism; yellow mutant albinism
Parent terms: is a autosomal recessive disease; is a syndrome; is a Albinism
Child terms with annotated genes: Tietz syndrome (1); Nonsyndromic Oculocutaneous Albinism (7); Syndromic Oculocutaneous Albinism (29)
